GO term: endopeptidase activator activity
Species: Homo sapiens
Database: Gene Ontology annotations
Description: Binds to and increases the activity of an endopeptidase.
Identifier: GO:0061133
Parent terms: is a peptidase activator activity; is a endopeptidase regulator activity
Child terms with annotated genes: cysteine-type endopeptidase activator activity (12)
Aspect: molecular function
Evidence codes: IBA biological aspect of ancestor; IC inferred by curator; IDA direct assay; IEA electronic annotation; IGI genetic interaction; IMP mutant phenotype; NAS non-traceable author statement

Genes annotated directly (18):
- ADRM1 (ADRM1 26S proteasome ubiquitin receptor): enables, IDA PMID:16990800
- APH1A (aph-1A gamma-secretase subunit): enables, IMP (has input PSEN1; has input PSEN2) PMID:12297508; IGI with APP, PSEN1 (has input PSEN1) PMID:12763021; IEA
- APH1B (aph-1B gamma-secretase subunit): enables, IMP (has input PSEN1; has input PSEN2) PMID:12297508; IGI with APP, PSEN1 (has input PSEN1) PMID:12763021
- FURIN (furin, paired basic amino acid cleaving enzyme): enables, IDA PMID:14744861
- LGMN (legumain): enables, IDA (has input LGMN) PMID:18374643
- MALT1 (MALT1 paracaspase): enables, IMP (has input CASP8; part of positive regulation of interleukin-1 beta production) PMID:22267217
- NCSTN (nicastrin): enables, IMP (has input PSEN1; has input PSEN2) PMID:12297508; IGI with APP, PSEN1 PMID:12763021
- NDUFA13 (NADH:ubiquinone oxidoreductase subunit A13): enables, IC (has input HTRA2; part of cellular response to interferon-beta; part of cellular response to retinoic acid; part of positive regulation of execution phase of apoptosis) PMID:17297443
- NLRC4 (NLR family CARD domain containing 4): enables, IGI with UniProtKB:P10749, CASP1 (part of positive regulation of interleukin-1 beta production; has input CASP1) PMID:15882992
- NRDC (nardilysin convertase): enables, IDA (part of positive regulation of membrane protein ectodomain proteolysis; causally upstream of positive regulation of tumor necrosis factor-mediated signaling pathway) PMID:18355445
- PSENEN (presenilin enhancer, gamma-secretase subunit): enables, IMP (has input PSEN1) PMID:12522139; IGI with APP, PSEN1 (has input PSEN1) PMID:12763021; IEA
- PSMD14 (proteasome 26S subunit, non-ATPase 14): enables, IMP PMID:18162577
- PSME1 (proteasome activator subunit 1): contributes to, IEA | enables, IBA
- PSME2 (proteasome activator subunit 2): enables, IBA
- PSME3 (proteasome activator subunit 3): enables, IDA PMID:18309296; IBA
- ROCK2 (Rho associated coiled-coil containing protein kinase 2): enables, IMP (has input BACE1; part of positive regulation of amyloid-beta formation; part of positive regulation of amyloid precursor protein catabolic process; occurs in cerebral cortex neuron; has input BACE1) PMID:24305806
- SFRP2 (secreted frizzled related protein 2): enables, IEA
- VSIR (V-set immunoregulatory receptor): enables, IDA (has input MMP14) PMID:20666777

Complexes and other annotated entities (5):
- Pyrin inflammasome: enables, IDA PMID:16037825
- AIM2 inflammasome: enables, IDA PMID:19158676
- NLRP1 inflammasome: enables, IDA PMID:17349957
- NLRP3 inflammasome: enables, IDA PMID:29255148
- NLRC4 inflammasome: enables, NAS PMID:21918512

Further genes annotated to more specific terms (12):
- MEN1 (menin 1)
- AIM2 (absent in melanoma 2)
- ST20 (suppressor of tumorigenicity 20)
- NLRP1 (NLR family pyrin domain containing 1)
- PYCARD (PYD and CARD domain containing)
- CARD8 (caspase recruitment domain family member 8)
- HSPD1 (heat shock protein family D (Hsp60) member 1)
- BAD (BCL2 associated agonist of cell death)
- NLRP12 (NLR family pyrin domain containing 12)
- APAF1 (apoptotic peptidase activating factor 1)
- TIMM50 (translocase of inner mitochondrial membrane 50)
- NLRP3 (NLR family pyrin domain containing 3)
